# SLC25A14

Organism: Homo sapiens
Source: miEAA, NPInter mature

microRNAs (11):
hsa-miR-520b-3p, hsa-miR-151a-3p, hsa-miR-331-3p, hsa-miR-520e-3p, hsa-miR-487a-3p, hsa-miR-154-3p, hsa-miR-376a-3p, hsa-miR-520c-3p, hsa-miR-182-3p, hsa-miR-376b-3p, hsa-miR-520d-5p
